GO term: sister chromatid cohesion
Species: Dictyostelium discoideum
Database: Gene Ontology annotations
Description: The cell cycle process in which the sister chromatids of a replicated chromosome become tethered to each other.
Identifier: GO:0007062
Synonyms: cohesion-mediated DNA tethering
Parent terms: is a cell cycle process; is a chromosome organization
Child terms with annotated genes: mitotic sister chromatid cohesion (12); establishment of sister chromatid cohesion (2); maintenance of sister chromatid cohesion (3); meiotic sister chromatid cohesion (3); centromeric sister chromatid cohesion (2)
Aspect: biological process
Evidence codes: IBA biological aspect of ancestor; IEA electronic annotation

Genes annotated directly (3):
- DDB_G0276977 (hypothetical protein): involved in, IEA; IBA
- DDB_G0283681 (STAG domain-containing protein): involved in, IBA; IEA
- smc1 (structural maintenance of chromosome protein): involved in, IEA; IBA

Further genes annotated to more specific terms (15):
DDB_G0282689, nat13, DDB_G0274275, DDB_G0275929, DDB_G0271400, DDB_G0290449, psrA, bub1, DDB_G0283099, DDB_G0292006, eco1, pppA, smc3, DDB_G0287975, DDB_G0289581
